Organism: Homo sapiens
Source: miEAA, miRWalk GO mature

microRNAs (12):
hsa-miR-877-3p, hsa-miR-92b-3p, hsa-miR-335-5p, hsa-miR-1-3p, hsa-miR-935, hsa-miR-30d-5p, hsa-miR-30e-5p, hsa-miR-30a-5p, hsa-miR-98-5p, hsa-miR-124-3p, hsa-miR-26b-5p, hsa-miR-148b-3p

microRNA set: GO0007214 gamma aminobutyric acid signaling pathway
